Acute recurrent pancreatitis
Homo sapiens, Enrichr library DisGeNET

Set type: genes associated with a disease
Resource: https://www.disgenet.org

Genes (10):
LPL GPIHBP1 PRSS1 CD46 GCH1 CCL2 CFTR CAPG SPINK1 ERBB2
